# Vaginal cancer

Organism: Homo sapiens
Source: Enrichr library Rare Diseases GeneRIF Gene Lists
Set type: genes associated with a disease
Resource: https://www.ncbi.nlm.nih.gov/gene/about-generif

Genes (110):
HLA-C GSTT1 DEFA5 HLA-G MBL2 EWSR1 TWIST1 URGCP MMP11 IL10 NOS3 MCL1 RORC LMNA NRAS SPINT1 ADAR MMP14 MYOG CDKN2A MIB1 BRAF PGF YY1 MMP12
PEBP1 TP73 KCNH1 MUC16 PAX1 CADM1 CD274 CLSPN LCN2 STING1 CPE MKI67 L1CAM TAFA4 TOP2A CDH1 HMGA2 BCL2 DMBT1 MED12 GALR1 PTGS2 NME1 FURIN ADCY8
FOXA1 TIMP2 TP53 GSTM1 GATA3 MMP9 CXCL12 TGFB1 MIR124-2 EVA1A KRAS MCM2 RUBCNL ELN TP63 HAND2 BRCA1 YWHAE JAM3 PHB2 RARB IGF2BP3 ZNF582 CCNA1 CAMP
FBLN5 RASSF1 WFDC2 TERC FOXP3 CHI3L1 CCR2 HLA-E CLDN1 PBK SLPI CD1D BCL2L1 HMGA1 MAL SULT1A1 PTEN BCL2L11 HLA-F HOXA11 DEFB103B PCDH10 SIGLEC6 SCGB3A1 LEP
ESR1 CDH8 IGFBP3 PAX2 KIT IGF2 RECK EGFR MICA REN
